Relations of Homo sapiens PABPC4 in curated interaction databases, through Pathway Commons

PABPC4 interacts with AATF (BioGRID) [PMID 31363146]; ACTA1 (IntAct) [PMID 26184334]; ACTB (BioGRID) [PMID 35831314]; ACTN4 (BioGRID) [PMID 35831314]; ADARB1 (BioGRID) [PMID 32433965]; AGO2 (BioGRID) [PMID 35831314]; AGO4 (IntAct/BioGRID) [PMID 19167051]; AIMP1 (BioGRID) [PMID 35831314]; AKAP1 (BioGRID) [PMID 34079125, 35271311]; ALYREF (BioGRID) [PMID 26344197]; ANLN (BioGRID) [PMID 31586073]; APOBEC3D (IntAct/BioGRID) [PMID 28514442]; APRT (BioGRID) [PMID 26344197]; ARAF (BioGRID) [PMID 29777862]; ARF6 (IntAct/BioGRID) [PMID 17353931]; ARL13B (BioGRID) [PMID 35844135]; ARMC5 (BioGRID) [PMID 35687106]; ARRB2 (IntAct/BioGRID) [PMID 17620599]; ATF1 (BioGRID) [PMID 29884807]; ATG13 (BioGRID) [PMID 35271311]; ATG4B (BioGRID) [PMID 35271311]; ATXN2 (IntAct/BioGRID) [PMID 24981860, 26184334, 26344197, 29395067, 35271311, 35831314]; ATXN2L (IntAct/BioGRID) [PMID 26184334, 26344197, 35271311]; AURKB (BioGRID) [PMID 31586073]; AXL (IntAct/BioGRID) [PMID 31980649].
PABPC4 interacts with BAG1 (BioGRID) [PMID 34428256]; BAG3 (BioGRID) [PMID 35066290]; BAP1 (BioGRID) [PMID 35446349]; BCL2L2 (BioGRID) [PMID 35271311]; BCL2L2-PABPN1 (BioGRID) [PMID 35271311]; BMI1 (IntAct/BioGRID) [PMID 24457600, 34316702]; BRCA1 (BioGRID) [PMID 26831064]; BRIX1 (BioGRID) [PMID 26344197]; BTF3 (BioGRID) [PMID 33644029]; BTRC (BioGRID) [PMID 36199071]; CALCOCO2 (BioGRID) [PMID 34612687]; CAND1 (IntAct/BioGRID) [PMID 21145461]; CAPRIN1 (BioGRID) [PMID 35271311]; CAPZB (BioGRID) [PMID 35271311]; CCDC8 (BioGRID) [PMID 24711643]; CCNF (BioGRID) [PMID 36114006]; CCP110 (IntAct) [PMID 35709258]; CDC27 (BioGRID) [PMID 33259899]; CDC42 (BioGRID) [PMID 31478661]; CDK5RAP2 (BioGRID) [PMID 29162697]; CELF1 (BioGRID) [PMID 29395067]; CEP135 (IntAct) [PMID 35709258]; CEP170 (IntAct) [PMID 35709258]; CEP192 (IntAct) [PMID 35709258]; CEP63 (IntAct) [PMID 35709258].
PABPC4 interacts with CFTR (IntAct/BioGRID) [PMID 26618866, 31324722, 36012204]; CHD3 (BioGRID) [PMID 28977666]; CHD4 (BioGRID) [PMID 28977666]; CHMP4C (BioGRID) [PMID 31586073]; CIT (BioGRID) [PMID 31586073]; CLEC14A (BioGRID) [PMID 23979707]; CLK3 (IntAct/BioGRID) [PMID 23602568]; CNBP (BioGRID) [PMID 26344197]; COPS5 (IntAct/BioGRID) [PMID 21145461, 31950832]; COX15 (IntAct/BioGRID) [PMID 29128334]; CPEB1 (IntAct/BioGRID) [PMID 35140242]; CPEB4 (BioGRID) [PMID 29395067]; CRY1 (BioGRID) [PMID 25756610]; CSE1L (BioGRID) [PMID 26344197]; CSNK2A1 (BioGRID) [PMID 35271311]; CTBP1 (IntAct) [PMID 31041561]; CTCF (BioGRID) [PMID 35271311]; CTNNB1 (BioGRID) [PMID 27684187]; CUL1 (IntAct/BioGRID) [PMID 21145461]; CUL2 (IntAct/BioGRID) [PMID 21145461]; CUL3 (IntAct/BioGRID) [PMID 21145461]; CUL4A (IntAct/BioGRID) [PMID 21145461]; CUL4B (IntAct/BioGRID) [PMID 21145461]; CUL5 (IntAct/BioGRID) [PMID 21145461]; CUL7 (BioGRID) [PMID 24711643].
PABPC4 interacts with CUL9 (BioGRID) [PMID 33705438]; CYLD (BioGRID) [PMID 27591049]; DAZL (BioGRID) [PMID 29395067]; DCP1A (BioGRID) [PMID 24981860]; DCP1B (IntAct/BioGRID) [PMID 24981860, 26184334]; DCUN1D1 (IntAct/BioGRID) [PMID 21145461]; DDRGK1 (BioGRID) [PMID 32807901]; DDX39A (BioGRID) [PMID 26344197]; DDX39B (BioGRID) [PMID 26344197, 35973989]; DDX3X (BioGRID) [PMID 29395067, 34445801]; DDX5 (BioGRID) [PMID 22863883]; DDX6 (IntAct/BioGRID) [PMID 24981860, 26184334, 35271311]; DES (BioGRID) [PMID 26816005]; DHX15 (BioGRID) [PMID 26344197, 35831314]; DHX9 (BioGRID) [PMID 35831314]; DICER1 (IntAct) [PMID 21858095]; DNAJB11 (BioGRID) [PMID 35831314]; DNAJC7 (BioGRID) [PMID 35831314]; DOT1L (BioGRID) [PMID 35850772]; DRG1 (BioGRID) [PMID 35271311]; DSP (BioGRID) [PMID 35831314]; DUSP1 (IntAct/BioGRID) [PMID 31980649]; DUX4 (IntAct/BioGRID) [PMID 26816005]; ECH1 (BioGRID) [PMID 26344197]; ECT2 (BioGRID) [PMID 31586073].
PABPC4 interacts with EDC3 (IntAct/BioGRID) [PMID 24981860, 26184334]; EDC4 (BioGRID) [PMID 24981860]; EEF1A1 (BioGRID/HPRD) [PMID 15383276, 26344197]; EFTUD2 (BioGRID) [PMID 28515276]; EIF2AK2 (IntAct/BioGRID) [PMID 21903422]; EIF2S3 (BioGRID) [PMID 35271311]; EIF3B (BioGRID) [PMID 35271311]; EIF4A1 (BioGRID) [PMID 29395067, 35831314]; EIF4A2 (BioGRID) [PMID 29395067]; EIF4E (BioGRID) [PMID 26344197]; EIF4ENIF1 (IntAct) [PMID 26184334]; EIF4G1 (BioGRID) [PMID 24248602, 26344197]; EIF4G3 (BioGRID) [PMID 26344197]; EIF5 (BioGRID) [PMID 35271311]; ELAVL1 (BioGRID) [PMID 19322201, 29395067]; ELAVL2 (IntAct/BioGRID) [PMID 28514442]; ELK4 (IntAct/BioGRID) [PMID 31980649]; EMC8 (BioGRID) [PMID 35271311]; EMC9 (BioGRID) [PMID 35271311]; ENY2 (BioGRID) [PMID 35271311]; EP300 (BioGRID) [PMID 33742100]; EPRS1 (BioGRID) [PMID 35831314]; ESR1 (IntAct/BioGRID) [PMID 31527615, 33731348]; ESR2 (BioGRID) [PMID 29509190]; EZH2 (BioGRID) [PMID 24457600, 27634302, 36517590].
PABPC4 interacts with FAM120A (BioGRID) [PMID 29395067]; FAM120C (BioGRID) [PMID 29395067]; FBL (IntAct/BioGRID) [PMID 26344197, 29568061]; FBP1 (BioGRID) [PMID 32041737]; FBXW11 (BioGRID) [PMID 25332235]; FKBP4 (BioGRID) [PMID 35831314]; FN1 (BioGRID) [PMID 19738201]; FSCN1 (BioGRID) [PMID 31298480]; FUBP3 (BioGRID) [PMID 29395067]; FUS (IntAct/BioGRID) [PMID 27460707, 29884807]; FXR1 (BioGRID) [PMID 29395067]; FZR1 (BioGRID) [PMID 33306668]; G3BP1 (IntAct/BioGRID) [PMID 26344197, 26777405, 29395067, 34901782, 35271311]; G3BP2 (IntAct/BioGRID) [PMID 26184334, 26344197, 35271311]; GABARAP (IntAct) [PMID 20562859]; GABARAPL1 (IntAct) [PMID 20562859]; GABARAPL2 (IntAct) [PMID 20562859]; GAN (BioGRID) [PMID 26460568]; GAPDH (BioGRID) [PMID 35831314]; GDF9 (HPRD) [PMID 15383276]; GLDC (BioGRID) [PMID 34244482]; GLE1 (BioGRID) [PMID 32460013]; GNL1 (BioGRID) [PMID 26344197]; GSK3A (BioGRID) [PMID 27684187]; GSPT1 (BioGRID) [PMID 26344197, 35271311].
PABPC4 interacts with GSPT2 (IntAct/BioGRID) [PMID 28514442, 33961781]; GSTM3 (BioGRID) [PMID 35831314]; H1-1 (BioGRID) [PMID 26186194]; H1-5 (BioGRID) [PMID 35271311]; H2AC4 (BioGRID) [PMID 27248496]; H2AC8 (BioGRID) [PMID 27248496]; H2BC3 (BioGRID) [PMID 27248496]; H4C1 (BioGRID) [PMID 27248496]; H4C11 (BioGRID) [PMID 27248496]; H4C12 (BioGRID) [PMID 27248496]; H4C13 (BioGRID) [PMID 27248496]; H4C14 (BioGRID) [PMID 27248496]; H4C15 (BioGRID) [PMID 27248496]; H4C16 (BioGRID) [PMID 27248496]; H4C2 (BioGRID) [PMID 27248496]; H4C3 (BioGRID) [PMID 27248496]; H4C4 (BioGRID) [PMID 27248496]; H4C5 (BioGRID) [PMID 27248496]; H4C6 (BioGRID) [PMID 27248496]; H4C8 (BioGRID) [PMID 27248496]; H4C9 (BioGRID) [PMID 27248496]; HAP1 (HPRD) [PMID 15383276]; HBP1 (BioGRID) [PMID 29911972]; HDAC2 (BioGRID) [PMID 30737378]; HDAC6 (BioGRID) [PMID 35676659].
PABPC4 interacts with HDLBP (BioGRID) [PMID 36244648]; HELZ (BioGRID) [PMID 29395067]; HERC2 (BioGRID) [PMID 29511261]; HEXIM1 (BioGRID) [PMID 29845934]; HNF4A (IntAct/BioGRID) [PMID 17353931]; HNRNPA1 (BioGRID) [PMID 17643375, 26186194, 35831314]; HNRNPA2B1 (BioGRID) [PMID 35831314]; HNRNPAB (BioGRID) [PMID 35831314]; HNRNPD (BioGRID) [PMID 35831314]; HNRNPDL (IntAct/BioGRID) [PMID 26186194, 28514442]; HNRNPH1 (IntAct/BioGRID) [PMID 26184334, 35831314]; HNRNPL (BioGRID) [PMID 35831314]; HNRNPR (BioGRID) [PMID 35271311, 35831314]; HNRNPU (IntAct/BioGRID) [PMID 26496610, 35831314]; HSF1 (BioGRID) [PMID 35831314]; HSPA1A (BioGRID) [PMID 35831314]; HSPA1B (BioGRID) [PMID 35831314]; HSPA2 (BioGRID) [PMID 35831314]; HSPA5 (BioGRID) [PMID 36042349]; HSPA6 (BioGRID) [PMID 35831314]; HSPA7 (BioGRID) [PMID 35831314]; HSPA8 (BioGRID) [PMID 27684187, 35831314]; HSPA9 (BioGRID) [PMID 35831314]; HSPB1 (BioGRID) [PMID 35831314]; HTT (BioGRID) [PMID 25959826].
PABPC4 interacts with IFI16 (IntAct/BioGRID) [PMID 25665578]; IFIT1 (IntAct/BioGRID) [PMID 21642987]; IFIT2 (IntAct/BioGRID) [PMID 21642987]; IFIT3 (IntAct/BioGRID) [PMID 21642987]; IGBP1 (BioGRID) [PMID 22939629]; IGF2BP1 (BioGRID) [PMID 29395067]; IGF2BP2 (BioGRID) [PMID 29395067]; IGF2BP3 (BioGRID) [PMID 35031058]; IKBKE (IntAct) [PMID 17353931]; IL7R (BioGRID) [PMID 23151878]; ILF2 (BioGRID) [PMID 26186194, 35831314]; ILF3 (BioGRID) [PMID 35831314]; IMPA2 (BioGRID) [PMID 26344197]; ITFG1 (BioGRID) [PMID 25437307]; ITGA4 (BioGRID) [PMID 22623428]; IVNS1ABP (BioGRID) [PMID 23825951]; JMJD6 (IntAct) [PMID 24498420]; JUN (IntAct) [PMID 25609649]; KCMF1 (BioGRID) [PMID 29511261]; KIF14 (BioGRID) [PMID 31586073]; KIF20A (BioGRID) [PMID 31586073]; KIF23 (BioGRID) [PMID 31586073]; KLF4 (IntAct/BioGRID) [PMID 35140242]; KRT18 (BioGRID) [PMID 35831314]; LARP1 (BioGRID) [PMID 24981860, 35271311].
PABPC4 interacts with LARP4B (BioGRID) [PMID 29395067, 33961781]; LARP7 (BioGRID) [PMID 29845934]; LARS1 (BioGRID) [PMID 35831314]; LCTL (IntAct) [PMID 26184334]; LGALS9 (BioGRID) [PMID 31995728]; LIN28A (IntAct/BioGRID) [PMID 24981860, 34816099]; LOXL2 (BioGRID) [PMID 31409639]; LRPPRC (BioGRID) [PMID 35271311]; LRRC59 (BioGRID) [PMID 32788342]; LSM12 (IntAct/BioGRID) [PMID 24981860, 26184334, 29395067]; LSM14A (IntAct) [PMID 26184334]; LSM14B (IntAct) [PMID 26184334]; LUC7L2 (BioGRID) [PMID 26186194, 26344197]; MAPRE1 (BioGRID) [PMID 35271311]; MAPT (IntAct) [PMID 26269332, 35063084]; MARCHF8 (BioGRID) [PMID 34612687]; MARS1 (BioGRID) [PMID 35831314]; MAT2A (BioGRID) [PMID 35831314]; MATR3 (BioGRID) [PMID 29511296, 29884807]; MCM2 (BioGRID) [PMID 25963833]; MCRIP2 (IntAct) [PMID 26184334]; MED31 (HPRD) [PMID 15383276]; MEN1 (BioGRID) [PMID 35850772]; MEPCE (BioGRID) [PMID 29845934]; METAP2 (BioGRID) [PMID 35271311].
PABPC4 interacts with MEX3B (BioGRID) [PMID 29395067]; MKRN1 (BioGRID) [PMID 31640799, 32460013, 35271311]; MKRN2 (BioGRID) [PMID 29395067, 32460013]; MKRN3 (BioGRID) [PMID 32460013, 33744966]; MNDA (IntAct/BioGRID) [PMID 25665578]; MOV10 (BioGRID) [PMID 29395067]; MSI2 (BioGRID) [PMID 26344197]; MTDH (IntAct/BioGRID) [PMID 34591612]; MTREX (BioGRID) [PMID 26344197]; MYC (BioGRID) [PMID 35013218]; MYCN (BioGRID) [PMID 35013218]; NBEAL2 (IntAct) [PMID 29187380]; NCAPD2 (BioGRID) [PMID 22863883]; NCAPH (BioGRID) [PMID 35271311]; NCBP1 (IntAct/BioGRID) [PMID 32960270, 35831314]; NCBP2 (IntAct) [PMID 32960270]; NCBP3 (IntAct) [PMID 32960270]; NCL (BioGRID) [PMID 35831314]; NDN (IntAct/BioGRID) [PMID 32529326]; NEK4 (IntAct/BioGRID) [PMID 25798074]; NF2 (BioGRID) [PMID 26549023]; NFX1 (BioGRID) [PMID 31059266, 32460013]; NPM1 (IntAct/BioGRID) [PMID 26496610]; NR2C2 (BioGRID) [PMID 30463901]; NR4A1 (BioGRID) [PMID 33087562].
PABPC4 interacts with NSA2 (BioGRID) [PMID 26186194]; NSRP1 (BioGRID) [PMID 35831314]; NTRK1 (BioGRID) [PMID 25921289]; NUBP2 (BioGRID) [PMID 22939629]; NUFIP2 (IntAct/BioGRID) [PMID 26184334, 29395067, 35271311]; OAS3 (IntAct/BioGRID) [PMID 21903422]; OASL (IntAct/BioGRID) [PMID 30833792]; ODF2 (IntAct) [PMID 35709258]; OGT (BioGRID) [PMID 32994395]; PABPC1 (IntAct/BioGRID) [PMID 24981860, 26184334, 26496610, 29395067, 35271311, 35831314]; PABPC3 (IntAct) [PMID 26184334]; PABPC4L (BioGRID) [PMID 35271311]; PABPN1 (BioGRID) [PMID 35831314]; PAIP1 (BioGRID) [PMID 29395067, 33961781, 35271311]; PAIP2 (BioGRID) [PMID 29395067]; PAIP2B (BioGRID) [PMID 33961781, 35271311]; PAN2 (BioGRID) [PMID 23398456, 35271311]; PAN3 (BioGRID) [PMID 35271311]; PATL1 (IntAct) [PMID 26184334]; PCF11 (BioGRID) [PMID 26344197]; PDCD6 (BioGRID) [PMID 26344197]; PDZD8 (BioGRID) [PMID 35271311]; PHB1 (BioGRID) [PMID 27025967]; PHGDH (BioGRID) [PMID 26344197]; PHLDA1 (IntAct/BioGRID/HPRD) [PMID 11369516].
PABPC4 interacts with PIH1D1 (BioGRID) [PMID 28515276]; PINK1 (BioGRID) [PMID 31300519]; PINX1 (IntAct/BioGRID) [PMID 17353931]; PLEKHA4 (BioGRID) [PMID 31091453]; PLOD1 (BioGRID) [PMID 35831314]; PLRG1 (BioGRID) [PMID 26344197]; POC5 (IntAct) [PMID 35709258]; POLE (BioGRID) [PMID 26344197]; PPA1 (BioGRID) [PMID 26344197]; PPM1B (IntAct/BioGRID) [PMID 17353931]; PPP1CA (IntAct/BioGRID) [PMID 25593058, 29669786]; PPP1CB (IntAct/BioGRID) [PMID 26496610]; PPP1CC (IntAct/BioGRID) [PMID 28330616, 30344098]; PPP1R15A (IntAct) [PMID 29109149]; PPT1 (BioGRID) [PMID 26217791, 26344197]; PRC1 (BioGRID) [PMID 31586073]; PRDX3 (BioGRID) [PMID 35831314]; PREP (BioGRID) [PMID 26344197]; PRKAR1A (BioGRID) [PMID 35831314]; PRKN (BioGRID) [PMID 35256949, 35509820, 35987950]; PRMT1 (BioGRID) [PMID 34728620]; PRNP (BioGRID) [PMID 28900035]; PRR11 (BioGRID) [PMID 26186194]; PRRC2A (BioGRID) [PMID 29395067]; PSPC1 (BioGRID) [PMID 35271311].
PABPC4 interacts with PTPN1 (BioGRID) [PMID 35831314]; PUF60 (IntAct/BioGRID) [PMID 17353931]; PUM1 (BioGRID) [PMID 29395067]; PURG (BioGRID) [PMID 33961781]; QARS1 (BioGRID) [PMID 35831314]; RACK1 (BioGRID) [PMID 35271311]; RAE1 (BioGRID) [PMID 26344197]; RAF1 (BioGRID) [PMID 36244648]; RAN (BioGRID) [PMID 35831314]; RARA (BioGRID) [PMID 26496610]; RARS1 (BioGRID) [PMID 35831314]; RB1CC1 (BioGRID) [PMID 34226595]; RBM39 (BioGRID) [PMID 28302793]; RBM45 (IntAct/BioGRID) [PMID 26979993]; RBM47 (BioGRID) [PMID 29395067]; RBM8A (BioGRID) [PMID 35271311]; RBMS1 (BioGRID) [PMID 29395067]; RC3H1 (BioGRID) [PMID 23663784, 30209976]; RC3H2 (BioGRID) [PMID 23663784, 30209976]; RECQL4 (BioGRID) [PMID 29229926]; RIGI (BioGRID) [PMID 32513696]; RIN3 (BioGRID) [PMID 32552912]; RIOK1 (BioGRID) [PMID 21081503]; RNF113A (BioGRID) [PMID 35819319]; RNF168 (BioGRID) [PMID 27558965].
PABPC4 interacts with RNF2 (BioGRID) [PMID 24457600]; RNF208 (BioGRID) [PMID 31862882]; RNF43 (BioGRID) [PMID 35676246]; RNF7 (BioGRID) [PMID 35831314]; RNPEP (BioGRID) [PMID 26344197]; RO60 (BioGRID) [PMID 35831314]; RPA1 (BioGRID) [PMID 24332808]; RPA2 (BioGRID) [PMID 24332808]; RPA3 (BioGRID) [PMID 24332808]; RPL13A (BioGRID) [PMID 26344197]; RPL15 (BioGRID) [PMID 26344197]; RPL18 (BioGRID) [PMID 26344197]; RPL18A (BioGRID) [PMID 26344197]; RPL27 (BioGRID) [PMID 26344197]; RPL39 (BioGRID) [PMID 26344197]; RPL3L (BioGRID) [PMID 26344197]; RPL4 (BioGRID) [PMID 35271311]; RPL5 (BioGRID) [PMID 26344197, 35271311]; RPL6 (BioGRID) [PMID 26186194]; RPL7 (IntAct/BioGRID) [PMID 26184334, 26344197]; RPL8 (BioGRID) [PMID 26344197]; RPLP0 (BioGRID) [PMID 35831314]; RPN2 (BioGRID) [PMID 36168628]; RPS11 (BioGRID) [PMID 35271311]; RPS16 (BioGRID) [PMID 35271311].
PABPC4 interacts with RPS20 (BioGRID) [PMID 34079125]; RPS3 (BioGRID) [PMID 35831314]; RPS3A (BioGRID) [PMID 26344197, 35831314]; RPS9 (BioGRID) [PMID 26344197, 35831314]; RPTOR (BioGRID) [PMID 25940091]; RRBP1 (BioGRID) [PMID 35831314]; RRP1B (IntAct) [PMID 20926688]; RUNX1 (BioGRID) [PMID 28533407]; SAP30L (BioGRID) [PMID 35271311]; SART1 (BioGRID) [PMID 26344197]; SERBP1 (BioGRID) [PMID 34079125]; SETDB1 (HPRD) [PMID 15383276]; SF3A2 (BioGRID) [PMID 26344197]; SH2B2 (HPRD) [PMID 15383276]; SH3KBP1 (BioGRID) [PMID 19531213]; SIRT7 (BioGRID) [PMID 22586326]; SKI (BioGRID) [PMID 25670202]; SLC16A11 (IntAct) [PMID 28666119]; SLIRP (BioGRID) [PMID 35271311]; SMAD9 (BIND/IntAct/BioGRID/HPRD) [PMID 15231748]; SNAI1 (BioGRID) [PMID 29331416]; SNRNP70 (BioGRID) [PMID 29802200]; SNRPD3 (IntAct) [PMID 26184334]; SNU13 (BioGRID) [PMID 26344197]; SOD1 (IntAct/BioGRID) [PMID 26344197, 29128334].
PABPC4 interacts with SOX2 (BioGRID) [PMID 21280222]; SPOP (BioGRID) [PMID 32905556]; SQSTM1 (BioGRID) [PMID 33545068]; SRA1 (BioGRID) [PMID 35831314]; SRC (IntAct/BioGRID) [PMID 31980649]; SREK1 (BioGRID/HPRD) [PMID 14559993]; SRP68 (BioGRID) [PMID 35271311]; SRP72 (BioGRID) [PMID 35271311]; SRPK2 (IntAct/BioGRID) [PMID 23602568]; SRRM2 (IntAct) [PMID 26184334]; SSB (BioGRID) [PMID 24981860]; STAU1 (BioGRID) [PMID 23125841, 30948266, 36232890]; SURF2 (BioGRID) [PMID 26186194]; SUZ12 (BioGRID) [PMID 24457600]; SYNCRIP (BioGRID) [PMID 29395067, 35271311, 35831314]; TAF15 (BioGRID) [PMID 29884807]; TARDBP (BioGRID) [PMID 20020773]; TBX3 (BioGRID) [PMID 27684187]; TERF1 (BioGRID) [PMID 20811636]; TERF2 (BioGRID) [PMID 20811636]; TIPARP (BioGRID) [PMID 35439318]; TLN1 (BioGRID) [PMID 35831314]; TMPO (BioGRID) [PMID 28902428]; TNFRSF10D (IntAct) [PMID 17353931]; TNIP2 (BioGRID) [PMID 27609421].
PABPC4 interacts with TNRC6C (BioGRID) [PMID 21984184]; TOMM20 (IntAct/BioGRID) [PMID 30021884]; TP53 (BioGRID) [PMID 32807901]; TPT1 (IntAct) [PMID 27607350]; TRA2A (IntAct/BioGRID) [PMID 26186194, 28514442]; TRIM11 (BioGRID) [PMID 34767673]; TRIM25 (IntAct/BioGRID) [PMID 22810585, 29117863]; TRIM3 (BioGRID) [PMID 30542119]; TRIM31 (BioGRID) [PMID 34650049]; TRIM37 (BioGRID) [PMID 33194618, 33259899]; TRIM67 (BioGRID) [PMID 36215168]; TSC22D3 (BioGRID) [PMID 35271311]; TSG101 (BioGRID) [PMID 19542561]; U2AF2 (BioGRID) [PMID 26641092]; UBAP2L (BioGRID) [PMID 29395067]; UBC (BioGRID) [PMID 16196087, 28190767]; UBL4A (BioGRID) [PMID 23246001]; UBQLN2 (BioGRID) [PMID 30442662]; UBR5 (BioGRID) [PMID 31365120]; UFL1 (BioGRID) [PMID 32807901]; UNK (BioGRID) [PMID 29395067]; USP10 (BioGRID) [PMID 32382008]; VCAM1 (IntAct) [PMID 22623428]; WDR1 (BioGRID) [PMID 26344197]; WDR5 (BioGRID) [PMID 33022573].
PABPC4 interacts with WDR76 (BioGRID) [PMID 27248496]; WDR77 (BioGRID) [PMID 28977470]; WWOX (BioGRID) [PMID 24550385]; WWP2 (BioGRID) [PMID 31048545]; XPO1 (BioGRID) [PMID 26673895]; XRN1 (BIND/IntAct/BioGRID/HPRD) [PMID 15231747]; YBX1 (IntAct/BioGRID) [PMID 23986595, 24981860, 26184334, 35831314]; YTHDF1 (BioGRID) [PMID 29395067]; YTHDF2 (BioGRID) [PMID 29395067]; YTHDF3 (BioGRID) [PMID 29395067]; YWHAB (BioGRID) [PMID 35271311]; YWHAE (BioGRID) [PMID 23472066]; YWHAG (BioGRID) [PMID 26344197]; YWHAQ (BioGRID) [PMID 15161933, 26344197]; YWHAZ (IntAct/BioGRID) [PMID 15161933, 17353931]; ZBTB10 (BioGRID) [PMID 30629181]; ZBTB18 (IntAct) [PMID 35800763]; ZC3H3 (BioGRID) [PMID 26186194]; ZC3H7A (BioGRID) [PMID 29395067]; ZC3HAV1 (BioGRID) [PMID 29395067]; ZFC3H1 (IntAct/BioGRID) [PMID 28514442]; ZFYVE21 (BioGRID) [PMID 20890123]; ZNF746 (BioGRID) [PMID 25315684]; ZRANB1 (BioGRID) [PMID 35944360].